Organism: Drosophila melanogaster
Source: Gene Ontology annotations
Aspect: cellular component
Evidence codes: IDA direct assay

Genes annotated directly (2):
- mh (maternal haploid): located in, IDA PMID:25242033
- yem (yemanuclein): located in, IDA PMID:23408912

GO term: male pronucleus
The pronucleus originating from the spermatozoa that was involved in fertilization.
Identifier: GO:0001940
Parent terms: is a pronucleus
